Disease: postpartum depression
Species: Xenopus tropicalis
Database: Alliance of Genome Resources disease annotations
Description: An endogenous depression that involves intense, sustained and sometimes disabling depression experienced by women after giving birth.
Identifier: DOID:9478
Synonyms: maternity blues; post natal depression; postnatal depression; post partum depression
Parent terms: is a melancholic depression; is a Puerperal Disorders
Evidence codes: IEA electronic annotation

Associated genes (2):
- il10 (interleukin 10): marker via orthology, IEA based on Il10 (Rno)
- gabrd (gamma-aminobutyric acid (GABA) A receptor, delta): implicated via orthology, IEA based on Gabrd (Mmu)
